Set: GOBP_PHOSPHOLIPASE_C_ACTIVATING_TACHYKININ_RECEPTOR_SIGNALING_PATHWAY
Species: Homo sapiens
Database: MSigDB 2026.2.Hs, GO biological process
Description: phospholipase C-activating tachykinin receptor signaling pathway
Exact source: GO:0007209

Members (6):
TACR3 TACR1 TACR2 TAC3 TAC1 GNAQ
